# Cori Cycle

Organism: Homo sapiens
Source: miEAA, miRPathDB WikiPathways mature

microRNAs (14):
hsa-miR-615-3p, hsa-miR-96-5p, hsa-miR-935, hsa-miR-324-5p, hsa-miR-6772-3p, hsa-miR-4448, hsa-miR-193b-3p, hsa-miR-1296-5p, hsa-miR-8089, hsa-miR-4268, hsa-miR-324-3p, hsa-miR-93-5p, hsa-miR-331-3p, hsa-miR-6882-3p
